# heart process

Organism: Rattus norvegicus
Source: Gene Ontology annotations
Aspect: biological process
Evidence codes: IEA electronic annotation; ISO sequence orthology

A circulatory system process carried out by the heart. The heart is a hollow, muscular organ, which, by contracting rhythmically, keeps up the circulation of the blood. The heart is a hollow, muscular organ, which, by contracting rhythmically, keeps up the circulation of the blood.

Genes annotated directly (2):
- Sgcd (sarcoglycan, delta): acts upstream of or within, ISO
- Trex1 (three prime repair exonuclease 1): acts upstream of or within, ISO

Genes annotated directly: involved in, IEA; ISO (5):
Edn1, Fyn, Ppcs, Wwtr1, Yap1

Genes annotated directly: involved in, ISO (4):
Cdc42, Ednra, Nox4, Znhit1

Further genes annotated to more specific terms (93):
- Abcc9 (ATP binding cassette subfamily C member 9)
- Ace (angiotensin I converting enzyme)
- Actc1 (actin, alpha, cardiac muscle 1)
- Ank2 (ankyrin 2)
- Ankrd11 (ankyrin repeat domain 11)
- Atg5 (autophagy related 5)
- Atp1a1 (ATPase Na+/K+ transporting subunit alpha 1)
- Atp1a2 (ATPase Na+/K+ transporting subunit alpha 2)
- Atp1a3 (ATPase Na+/K+ transporting subunit alpha 3)
- Atp1b1 (ATPase Na+/K+ transporting subunit beta 1)
- C16h10orf71 (similar to human chromosome 10 open reading frame 71)
- Cacna1c (calcium voltage-gated channel subunit alpha1 C)
- Cacna1d (calcium voltage-gated channel subunit alpha1 D)
- Cacna1g (calcium voltage-gated channel subunit alpha1 G)
- Cacna2d1 (calcium voltage-gated channel auxiliary subunit alpha2delta 1)
- Cacnb2 (calcium voltage-gated channel auxiliary subunit beta 2)
- Camk2d (calcium/calmodulin-dependent protein kinase II delta)
- Casq2 (calsequestrin 2)
- Cav3 (caveolin 3)
- Csrp3 (cysteine and glycine rich protein 3)
- Cxcr4 (C-X-C motif chemokine receptor 4)
- Dlg1 (discs large MAGUK scaffold protein 1)
- Dmd (dystrophin)
- Dnm1l (dynamin 1-like)
- Ext1 (exostosin glycosyltransferase 1)
- Ext2 (exostosin glycosyltransferase 2)
- Gata6 (GATA binding protein 6)
- Gja5 (gap junction protein, alpha 5)
- Gpd1l (glycerol-3-phosphate dehydrogenase 1 like)
- Gpx1 (glutathione peroxidase 1)
- Grk2 (G protein-coupled receptor kinase 2)
- Gsn (gelsolin)
- Kcna5 (potassium voltage-gated channel subfamily A member 5)
- Kcnd3 (potassium voltage-gated channel subfamily D member 3)
- Kcne1 (potassium voltage-gated channel subfamily E regulatory subunit 1)
- Kcne2 (potassium voltage-gated channel subfamily E regulatory subunit 2)
- Kcne3 (potassium voltage-gated channel subfamily E regulatory subunit 3)
- Kcne4 (potassium voltage-gated channel subfamily E regulatory subunit 4)
- Kcne5 (potassium voltage-gated channel subfamily E regulatory subunit 5)
- Kcnh2 (potassium voltage-gated channel subfamily H member 2)
- Kcnj2 (potassium inwardly-rectifying channel, subfamily J, member 2)
- Kcnj5 (potassium inwardly-rectifying channel, subfamily J, member 5)
- Kcnj8 (potassium inwardly-rectifying channel, subfamily J, member 8)
- Kcnn2 (potassium calcium-activated channel subfamily N member 2)
- Kcnq1 (potassium voltage-gated channel subfamily Q member 1)
- Map2k3 (mitogen activated protein kinase kinase 3)
- Map2k6 (mitogen-activated protein kinase kinase 6)
- Met (MET proto-oncogene, receptor tyrosine kinase)
- Mtor (mechanistic target of rapamycin kinase)
- Mybpc3 (myosin binding protein C3)
- Myh6 (myosin heavy chain 6)
- Myh7 (myosin heavy chain 7)
- Myl1 (myosin, light chain 1)
- Myl1_v1
- Myl2 (myosin light chain 2)
- Myl3 (myosin light chain 3)
- Myl4 (myosin, light chain 4)
- Myl7 (myosin light chain 7)
- Nkx2-5 (NK2 homeobox 5)
- Nup155 (nucleoporin 155)
- Pik3ca (phosphatidylinositol-4,5-bisphosphate 3-kinase, catalytic subunit alpha)
- Pkp2 (plakophilin 2)
- Ppp1r13l (protein phosphatase 1, regulatory subunit 13 like)
- Psen2 (presenilin 2)
- Ramp3 (receptor activity modifying protein 3)
- Rangrf (RAN guanine nucleotide release factor)
- Rps6ka2 (ribosomal protein S6 kinase A2)
- Ryr2 (ryanodine receptor 2)
- Scn1a (sodium voltage-gated channel alpha subunit 1)
- Scn1b (sodium voltage-gated channel beta subunit 1)
- Scn2b (sodium voltage-gated channel beta subunit 2)
- Scn3b (sodium voltage-gated channel beta subunit 3)
- Scn4b (sodium voltage-gated channel beta subunit 4)
- Scn5a (sodium voltage-gated channel alpha subunit 5)
- Slc1a1 (solute carrier family 1 member 1)
- Slc8a1 (solute carrier family 8 member A1)
- Slc9a1 (solute carrier family 9 member A1)
- Smad5 (SMAD family member 5)
- Snta1 (syntrophin, alpha 1)
- Sod1 (superoxide dismutase 1)
- Srsf1 (serine and arginine rich splicing factor 1)
- Tcap (titin-cap)
- Tnnc1 (troponin C1, slow skeletal and cardiac type)
- Tnni1 (troponin I1, slow skeletal type)
- Tnni2 (troponin I2, fast skeletal type)
- Tnni3 (troponin I3, cardiac type)
- Tnnt2 (troponin T2, cardiac type)
- Tpm1 (tropomyosin 1)
- Trdn (triadin)
- Ttn (titin)
- Uty (ubiquitously transcribed tetratricopeptide repeat containing, Y-linked)
- Vegfb (vascular endothelial growth factor B)
- Zfas1 (ZNFX1 antisense RNA 1)

Identifier: GO:0003015
Parent terms: is a circulatory system process
Child terms with annotated genes: heart contraction (94); G protein-coupled receptor signaling pathway involved in heart process (1)
